Organism: Mus musculus
Source: Mouse Genome Informatics, Mammalian Phenotype annotations of single-gene genotypes

Genes whose perturbation gives this phenotype (15):
- Tbx15 (T-box 15): Tbx15<tm1Akis>/Tbx15<tm1Akis> PMID:15652702
- Nlrp3 (NLR family, pyrin domain containing 3): Nlrp3<tm3.1Hhf>/Nlrp3<+> PMID:22558291
- Fgfr3 (fibroblast growth factor receptor 3): Fgfr3<tm1Llm>/Fgfr3<+> PMID:19073250
- Gulo (gulonolactone (L-) oxidase): Gulo<sfx>/Gulo<sfx> PMID:11062347
- Xylt1 (xylosyltransferase 1): Xylt1<npo>/Xylt1<npo> PMID:24161523
- Prg4 (proteoglycan 4 (megakaryocyte stimulating factor, articular superficial zone protein)): Prg4<tm1(GFP/cre/ERT2)Abl>/Prg4<tm1(GFP/cre/ERT2)Abl>
- Fgf23 (fibroblast growth factor 23): Fgf23<tm1Tyam>/Fgf23<tm1Tyam> PMID:14966565; Fgf23<tm1Blan>/Fgf23<tm1Blan> PMID:15579309
- Msx2 (msh homeobox 2): Msx2<tm1Rilm>/Msx2<tm1Rilm> PMID:10742104
- Creb3l2 (cAMP responsive element binding protein 3-like 2): Creb3l2<tm1Kaim>/Creb3l2<tm1Kaim> PMID:19767744
- Pthlh (parathyroid hormone-like peptide): Pthlh<tm2Ack>/Pthlh<tm2Ack> PMID:19091948
- Sik3 (SIK family kinase 3): Sik3<tm1Htake>/Sik3<tm1Htake> PMID:22318228
- Gdf5 (growth differentiation factor 5): Gdf5<Rgsc451>/Gdf5<Rgsc451> PMID:17656374
- Irs1 (insulin receptor substrate 1): Irs1<tm1Tka>/Irs1<tm1Tka> PMID:10749573
- Gli2 (GLI-Kruppel family member GLI2): Gli2<tm1Alj>/Gli2<tm1Alj> PMID:19815519
- Zfhx4 (zinc finger homeodomain 4): Zfhx4<tm1.1Rnis>/Zfhx4<tm1.1Rnis> PMID:34732852

Phenotype: decreased chondrocyte number
fewer than normal numbers of polymorphic cells that form cartilage
Identifier: MP:0000167
Synonyms: decreased chondrocyte cell number; decreased number of chondrocytes; reduced chondrocyte numbers
Parent terms: is a abnormal chondrocyte morphology
